# Highly expressed in Neuron

Organism: Homo sapiens
Source: miEAA, Cellular miRNAome Highly expressed mature

microRNAs (9):
- hsa-miR-10a-5p
- hsa-miR-10b-5p
- hsa-miR-181a-5p
- hsa-miR-21-5p
- hsa-miR-26a-5p
- hsa-miR-9-5p
- hsa-miR-92a-3p
- hsa-miR-92b-3p
- hsa-miR-99a-5p
